mitotic metaphase chromosome alignment
Macaca mulatta, Gene Ontology annotations

A chromosome localization process whereby chromosomes are positioned in a specific order and orientation at the metaphase plate (spindle equator), during mitotic chromosome segregation. This alignment ensures that each daughter cell will receive the correct number of chromosomes during cell division.

Identifier: GO:0007080
Parent terms: is a metaphase chromosome alignment; is a mitotic cell cycle process; part of mitotic sister chromatid segregation
Child terms with annotated genes: attachment of mitotic spindle microtubules to kinetochore (15); microtubule plus-end directed mitotic chromosome migration (1); repair of mitotic kinetochore microtubule attachment defect (2)
Aspect: biological process
Evidence codes: IBA biological aspect of ancestor; IEA electronic annotation

Genes annotated directly (4):
- CENPA (centromere protein A): involved in, IBA
- SPDL1 (spindle apparatus coiled-coil protein 1): involved in, IEA; IBA
- H3-3B (H3.3 histone B): involved in, IBA
- H3Y1 (H3.Y histone 1): involved in, IBA

Genes annotated directly: involved in, IEA (41):
- A0A1D5QK65
- A0A5F8A6J7
- BECN1 (beclin 1)
- BOD1 (biorientation of chromosomes in cell division 1)
- CCDC66 (coiled-coil domain containing 66)
- CDC23 (cell division cycle 23)
- CENPE (centromere protein E)
- CHMP1B (charged multivesicular body protein 1B)
- CHMP2A (charged multivesicular body protein 2A)
- CHMP2B (charged multivesicular body protein 2B)
- CHMP3 (charged multivesicular body protein 3)
- CHMP4A (charged multivesicular body protein 4A)
- CHMP4B (charged multivesicular body protein 4B)
- CHMP4C (charged multivesicular body protein 4C)
- CHMP5 (charged multivesicular body protein 5)
- CHMP6 (charged multivesicular body protein 6)
- CHMP7 (charged multivesicular body protein 7)
- CUL3 (cullin 3)
- DCTN2 (dynactin subunit 2)
- EML3 (EMAP like 3)
- EML4 (EMAP like 4)
- KIF14 (kinesin family member 14)
- KIF18A (kinesin family member 18A)
- KIF22 (kinesin family member 22)
- KIF2C (kinesin family member 2C)
- KIFC1 (kinesin family member C1)
- KPNB1 (karyopherin subunit beta 1)
- NUDC (nuclear distribution C, dynein complex regulator)
- NUP62 (nucleoporin 62)
- PIBF1 (progesterone immunomodulatory binding factor 1)
- RAB11A (RAB11A, member RAS oncogene family)
- RRS1 (ribosome biogenesis regulator 1 homolog)
- SKA1 (spindle and kinetochore associated complex subunit 1)
- SKA2 (spindle and kinetochore associated complex subunit 2)
- SKA3 (spindle and kinetochore associated complex subunit 3)
- SNTB2 (syntrophin beta 2)
- SOX7 (SRY-box transcription factor 7)
- TM9SF1 (transmembrane 9 superfamily member 1)
- VPS4A (vacuolar protein sorting 4 homolog A)
- VPS4B (vacuolar protein sorting 4 homolog B)
- ZW10 (zw10 kinetochore protein)

Genes annotated directly: involved in, IBA; IEA (4):
ANKRD53 CDCA8 PSRC1 CCNB1

Further genes annotated to more specific terms (10):
AURKB, CDT1, CENPC, CHAMP1, MAD1L1, MAPRE1, MIS12, NDC80, NUF2, TTK
